Organism: Homo sapiens
Source: Enrichr library Orphanet Augmented 2021
Set type: genes associated with a disease
Resource: http://www.orphadata.org/

Genes (101):
- MRPL16 (mitochondrial ribosomal protein L16)
- GTF2A2 (general transcription factor IIA subunit 2)
- SUPV3L1 (Suv3 like RNA helicase)
- EXOSC3 (exosome component 3)
- LYAR (Ly1 antibody reactive)
- SAAL1 (serum amyloid A like 1)
- TACO1 (translational activator of cytochrome c oxidase I)
- PNO1 (partner of NOB1 homolog)
- GPN3 (GPN-loop GTPase 3)
- SWSAP1 (SWIM-type zinc finger 7 associated protein 1)
- RPP40 (ribonuclease P/MRP subunit p40)
- PDCL3 (phosducin like 3)
- MRPS17 (mitochondrial ribosomal protein S17)
- GEMIN7 (gem nuclear organelle associated protein 7)
- C1QBP (complement C1q binding protein)
- NUP37 (nucleoporin 37)
- GRPEL1 (GrpE like 1, mitochondrial)
- EXOSC2 (exosome component 2)
- RPUSD2 (RNA pseudouridine synthase domain containing 2)
- CHAC2 (ChaC glutathione specific gamma-glutamylcyclotransferase 2)
- EEF1E1 (eukaryotic translation elongation factor 1 epsilon 1)
- METTL5 (methyltransferase 5, N6-adenosine)
- DTYMK (deoxythymidylate kinase)
- GTPBP8 (GTP binding protein 8)
- USP39 (ubiquitin specific peptidase 39)
- MRPL37 (mitochondrial ribosomal protein L37)
- LSM6 (LSM6 homolog, U6 small nuclear RNA and mRNA degradation associated)
- MTFMT (mitochondrial methionyl-tRNA formyltransferase)
- MRM3 (mitochondrial rRNA methyltransferase 3)
- PRIM1 (DNA primase subunit 1)
- UTP4 (UTP4 small subunit processome component)
- CHRAC1 (chromatin accessibility complex subunit 1)
- YARS2 (tyrosyl-tRNA synthetase 2)
- COPS3 (COP9 signalosome subunit 3)
- RSL1D1 (ribosomal L1 domain containing 1)
- RFC2 (replication factor C subunit 2)
- PCGF6 (polycomb group ring finger 6)
- NIP7 (nucleolar pre-rRNA processing protein NIP7)
- RPP38 (ribonuclease P/MRP subunit p38)
- BCL2L12 (BCL2 like 12)
- TMEM69 (transmembrane protein 69)
- ELP6 (elongator acetyltransferase complex subunit 6)
- HMBS (hydroxymethylbilane synthase)
- NIFK (nucleolar protein interacting with the FHA domain of MKI67)
- BRIX1 (biogenesis of ribosomes BRX1)
- MRPS16 (mitochondrial ribosomal protein S16)
- POP5 (POP5 ribonuclease P/MRP subunit)
- EXOSC1 (exosome component 1)
- PA2G4 (proliferation-associated 2G4)
- PSMB2 (proteasome 20S subunit beta 2)
- UBIAD1 (UbiA prenyltransferase domain containing 1)
- POLR3K (RNA polymerase III subunit K)
- SNRPC (small nuclear ribonucleoprotein polypeptide C)
- RPF2 (ribosome production factor 2 homolog)
- HAUS1 (HAUS augmin like complex subunit 1)
- GTF3A (general transcription factor IIIA)
- RPP30 (ribonuclease P/MRP subunit p30)
- TMA16 (translation machinery associated 16 homolog)
- ADSL (adenylosuccinate lyase)
- NOP16 (NOP16 nucleolar protein)
- THG1L (tRNA-histidine guanylyltransferase 1 like)
- MALSU1 (mitochondrial assembly of ribosomal large subunit 1)
- MRPL11 (mitochondrial ribosomal protein L11)
- MRPS12 (mitochondrial ribosomal protein S12)
- HSCB (HscB mitochondrial iron-sulfur cluster cochaperone)
- IMP4 (IMP U3 small nucleolar ribonucleoprotein 4)
- NUP88 (nucleoporin 88)
- RCL1 (RNA terminal phosphate cyclase like 1)
- MRPL48 (mitochondrial ribosomal protein L48)
- TIMM10 (translocase of inner mitochondrial membrane 10)
- DPH5 (diphthamide biosynthesis 5)
- PDCD2L (programmed cell death 2 like)
- FXN (frataxin)
- MRPL46 (mitochondrial ribosomal protein L46)
- TOMM22 (translocase of outer mitochondrial membrane 22)
- LRR1 (leucine rich repeat protein 1)
- PIGW (phosphatidylinositol glycan anchor biosynthesis class W)
- POLE3 (DNA polymerase epsilon 3, accessory subunit)
- PINX1 (PIN2 (TERF1) interacting telomerase inhibitor 1)
- TIPIN (TIMELESS interacting protein)
- MRPL58 (mitochondrial ribosomal protein L58)
- HAUS8 (HAUS augmin like complex subunit 8)
- SSBP1 (single stranded DNA binding protein 1)
- RPUSD3 (RNA pseudouridine synthase D3)
- SNRPF (small nuclear ribonucleoprotein polypeptide F)
- TIMM8A (translocase of inner mitochondrial membrane 8A)
- MRPL22 (mitochondrial ribosomal protein L22)
- EXOSC8 (exosome component 8)
- RABEPK (Rab9 effector protein with kelch motifs)
- DCTPP1 (dCTP pyrophosphatase 1)
- MRPS15 (mitochondrial ribosomal protein S15)
- RBFA (ribosome binding factor A)
- COX10 (cytochrome c oxidase assembly factor heme A:farnesyltransferase COX10)
- TOMM5 (translocase of outer mitochondrial membrane 5)
- TFB1M (transcription factor B1, mitochondrial)
- MRPS7 (mitochondrial ribosomal protein S7)
- BOLA3 (bolA family member 3)
- MIX23 (mitochondrial matrix import factor 23)
- MRPL52 (mitochondrial ribosomal protein L52)
- SNRPA1 (small nuclear ribonucleoprotein polypeptide A')
- FDXACB1 (ferredoxin-fold anticodon binding domain containing 1)

Gene set: Friedreich ataxia ORPHA:95
